PMC11040904__F5
Homo sapiens, Harmonizome dataset PFOCR Pathway Figure Associations 2024

Emerging therapeutic frontiers in cancer: insights into posttranslational modifications of PD-1/PD-L1 and regulatory pathways (Pathway Figure Optical Character Recognition, )

Study: PMC11040904
Link: https://pfocr.wikipathways.org/figures/PMC11040904__F5.html
Set type: pathway
Association: protein-pathway associations extracted from figures in published literature
Measurement: association by literature curation

Genes (12):
- CTNNB1 (catenin beta 1)
- EGF (epidermal growth factor)
- GLT1D1 (glycosyltransferase 1 domain containing 1)
- APC (APC regulator of Wnt signaling pathway)
- B3GNT3 (UDP-GlcNAc:betaGal beta-1,3-N-acetylglucosaminyltransferase 3)
- GALNT14 (polypeptide N-acetylgalactosaminyltransferase 14)
- TMUB1 (transmembrane and ubiquitin like domain containing 1)
- B4GALT1 (beta-1,4-galactosyltransferase 1)
- SEC61G (SEC61 translocon subunit gamma)
- STT3A (STT3 oligosaccharyltransferase complex catalytic subunit A)
- FAT4 (FAT atypical cadherin 4)
- GALNT2 (polypeptide N-acetylgalactosaminyltransferase 2)
